Disease: teratoma
Species: Xenopus tropicalis
Database: Alliance of Genome Resources disease annotations
Description: A germ cell and embryonal cancer that is an encapsulated tumor with tissue or organ components resembling normal derivatives of all three germ layers.
Identifier: DOID:3307
Synonyms: dysembryoma; dysembryomas; teratoid tumor; teratoid tumors; teratomas
Parent terms: is a germ cell and embryonal cancer
Child terms with annotated genes: atypical teratoid rhabdoid tumor (2); mature teratoma (4)
Evidence codes: IEA electronic annotation

Associated genes (7):
- bax (BCL2-associated X protein): marker via orthology, IEA based on BAX (Hsa)
- ctnnb1 (catenin beta 1): marker via orthology, IEA based on CTNNB1 (Hsa)
- nme2 (NME/NM23 nucleoside diphosphate kinase 2): implicated via orthology, IEA based on NME1 (Hsa), NME2 (Hsa)
- pgm3 (phosphoglucomutase 3): implicated via orthology, IEA based on PGM3 (Hsa)
- tert (telomerase reverse transcriptase): marker via orthology, IEA based on TERT (Hsa)
- tymp (thymidine phosphorylase): marker via orthology, IEA based on TYMP (Hsa)
- wnt2b (Wnt family member 2B): marker via orthology, IEA based on WNT2B (Hsa)

Further genes annotated to more specific terms (6):
foxo3, gpc3, kras, pitx2, smad2, smarcb1
